# Smooth muscle cell, Brain

Organism: Homo sapiens
Source: CellMarker 2.0
Tissue: Brain
Condition: normal

Marker genes (3):
- TAGLN (transgelin): experiment (PMID 35084939)
- CNN1 (calponin 1): experiment (PMID 35084939)
- MYH11 (myosin heavy chain 11): experiment (PMID 35084939)

Cell Ontology: CL:0000192
Papers: A single-cell atlas of the normal and malformed human brain vasculature. Science (New York, N.Y.) 2022 (PMID 35084939)
